Organism: Homo sapiens
Source: miEAA, miRTarBase mature

microRNAs (70):
- hsa-miR-6769b-5p
- hsa-miR-6785-5p
- hsa-miR-5692a
- hsa-miR-3689d
- hsa-miR-1249-5p
- hsa-miR-4434
- hsa-miR-4483
- hsa-miR-6763-5p
- hsa-miR-1304-5p
- hsa-miR-3175
- hsa-miR-3940-3p
- hsa-miR-190a-3p
- hsa-miR-92a-2-5p
- hsa-miR-6086
- hsa-miR-4728-5p
- hsa-miR-1253
- hsa-miR-135a-5p
- hsa-miR-363-5p
- hsa-miR-500a-3p
- hsa-miR-6083
- hsa-miR-146b-5p
- hsa-miR-377-5p
- hsa-miR-6766-5p
- hsa-miR-6129
- hsa-miR-3163
- hsa-miR-5703
- hsa-miR-6851-5p
- hsa-miR-410-3p
- hsa-miR-4537
- hsa-miR-6516-5p
- hsa-miR-6883-5p
- hsa-miR-6133
- hsa-miR-125a-5p
- hsa-miR-3150a-3p
- hsa-miR-6769a-5p
- hsa-miR-1233-3p
- hsa-miR-4516
- hsa-miR-491-5p
- hsa-miR-146a-5p
- hsa-miR-455-3p
- hsa-miR-6880-5p
- hsa-miR-6807-5p
- hsa-miR-6127
- hsa-miR-1827
- hsa-miR-6499-3p
- hsa-miR-6760-5p
- hsa-miR-6745
- hsa-miR-3202
- hsa-miR-1293
- hsa-miR-1247-3p
- hsa-miR-5197-3p
- hsa-miR-1343-5p
- hsa-miR-6878-5p
- hsa-miR-6797-5p
- hsa-miR-633
- hsa-miR-6130
- hsa-miR-135b-5p
- hsa-miR-149-3p
- hsa-miR-374a-5p
- hsa-miR-6799-5p
- hsa-miR-6756-5p
- hsa-miR-4510
- hsa-miR-6134
- hsa-miR-6765-5p
- hsa-miR-7847-3p
- hsa-miR-6825-5p
- hsa-miR-6869-5p
- hsa-miR-6748-5p
- hsa-miR-1225-3p
- hsa-miR-939-5p

microRNA set: TRAF6
